Organism: Mus musculus
Source: MSigDB 2026.2.Mm, Mammalian Phenotype Ontology

Members (24):
- Abi1 (abl interactor 1)
- Brca1 (breast cancer 1, early onset)
- Col4a1 (collagen, type IV, alpha 1)
- Ctdnep1 (CTD nuclear envelope phosphatase 1)
- Dad1 (defender against cell death 1)
- Dag1 (dystroglycan 1)
- Dhx9 (DExH-box helicase 9)
- Fktn (fukutin)
- Hnf1b (HNF1 homeobox B)
- Htt (huntingtin)
- Lama1 (laminin, alpha 1)
- Lamb1 (laminin B1)
- Mesd (mesoderm development LRP chaperone)
- Plod3 (procollagen-lysine, 2-oxoglutarate 5-dioxygenase 3)
- Pofut2 (protein O-fucosyltransferase 2)
- Pomt1 (protein-O-mannosyltransferase 1)
- Pomt2 (protein-O-mannosyltransferase 2)
- Ptbp1 (polypyrimidine tract binding protein 1)
- Slc31a1 (solute carrier family 31, member 1)
- Smad4 (SMAD family member 4)
- Tfap2c (transcription factor AP-2, gamma)
- Tsg101 (tumor susceptibility gene 101)
- Ugcg (UDP-glucose ceramide glucosyltransferase)
- Znhit1 (zinc finger, HIT domain containing 1)

Gene set: MP_ABNORMAL_PARIETAL_ENDODERM_MORPHOLOGY
any structural anomaly of the primitive endoderm-derived tissue that lines the luminal surface of the mural trophectoderm
Exact source: MP:0011187
